Organism: Saccharomyces cerevisiae
Source: YeastEnrichr library GO Biological Process 2018
Set type: genes annotated to a Gene Ontology biological process

Genes (11):
- ASK1 (Ask1p)
- DAD1 (Dad1p)
- DAD2 (Dad2p)
- DAD3 (Dad3p)
- DAD4 (Dad4p)
- DAM1 (Dam1p)
- DUO1 (Duo1p)
- HSK3 (Hsk3p)
- SPC19 (Spc19p)
- SPC34 (Spc34p)
- SPO13 (Spo13p)

Set: positive regulation of chromosome segregation (GO:0051984)
